hypomyelinating leukodystrophy 15
Rattus norvegicus, Rat Genome Database disease ontology annotations

A hypomyelinating leukodystrophy characterized by onset of motor and cognitive impairment of variable severity in the first or second decade of life that has material basis in homozygous or compound heterozygous mutation in the EPRS1 gene on chromosome 1q41.

Identifier: DOID:0070398
Synonyms: EPRS1-RELATED CONDITION; HLD15
Parent terms: is a autosomal recessive disease; is a hypomyelinating leukodystrophy
Evidence codes: ISO sequence orthology

Genes annotated directly (1):
- Eprs1 (glutamyl-prolyl-tRNA synthetase 1): ISO from OMIM; ISO from ClinVar PMID:17576681
